Organism: Homo sapiens
Source: Human Phenotype Ontology gene annotations

Genes with this phenotype in their diseases (1):
- GDF5 (growth differentiation factor 5): Acromesomelic dysplasia, Hunter-Thompson type (ORPHA:968, frequent); acromesomelic dysplasia, Hunter-Thompson type (OMIM:201250)

Phenotype: Cuboidal metacarpal
Severely shortened metacarpal with a cuboidal appearance.
Identifier: HP:0006011
Synonyms: Short, cube shaped long bone of hand
Parent terms: is a Short metacarpal
